Organism: Rattus norvegicus
Source: Alliance of Genome Resources disease annotations
Evidence codes: IEA electronic annotation

Associated genes (1):
- Pex16 (peroxisomal biogenesis factor 16): implicated via orthology, IEA based on PEX16 (Hsa)

Disease: peroxisome biogenesis disorder 8B
A peroxisomal biogenesis disorder that is characterized by the overlapping phenotypes of neonatal adrenoleukodystrophy and infantile Refsum disease and that has material basis in homozygous mutation in the PEX16 gene on chromosome 11p11.
Identifier: DOID:0081437
Synonyms: PBD8B
Parent terms: is a autosomal recessive disease; is a peroxisomal biogenesis disorder
